EIF4A3
Homo sapiens, Harmonizome dataset Pathway Commons Protein-Protein Interactions

eukaryotic translation initiation factor 4A3. This gene encodes a member of the DEAD box protein family. DEAD box proteins, characterized by the conserved motif Asp-Glu-Ala-Asp (DEAD), are putative RNA helicases. They are implicated in a number of cellular processes involving alteration of RNA secondary structure, such as translation initiation, nuclear and mitochondrial splicing, and ribosome and spliceosome assembly. Based on their distribution patterns, some members of this family are believed to be involved in embryogenesis, spermatogenesis, and cellular growth and division. The protein encoded by this gene is a nuclear matrix protein. Its amino acid sequence is highly similar to the amino acid sequences of the translation initiation factors eIF4AI and eIF4AII, two other members of the DEAD box protein family. [provided by RefSeq, Jul 2008] (NCBI Entrez Gene Database, 9775)

Link: http://www.ncbi.nlm.nih.gov/gene/9775
Set type: interacting protein
Association: protein-protein associations from low-throughput or high-throughput protein-protein interaction data
Measurement: association by data aggregation

Genes (1409):
AARS1, ABCE1, ABCF1, ABCF3, ABLIM1, ABLIM3, ACADVL, ACAT1, ACIN1, ACO2, ACOT11, ACP1, ACSM3, ACTB, ACTC1, ACTG1, ACTG2, ACTL6A, ACTN1, ACTN4, ACTR1A, ACTR2, ACTR3, ADAMTSL4, ADNP,
AFDN, AFG2A, AFG2B, AGFG1, AGO1, AGO2, AHCY, AHNAK, AIMP2, AK2, AKAP8, AKR7A2, ALB, ALDH18A1, ALMS1, ALYREF, ANAPC1, ANAPC2, ANAPC7, ANKHD1, ANKRD17, ANLN, ANP32A, ANXA1, ANXA11,
ANXA2, ANXA5, ANXA6, ANXA7, AP1B1, AP2A1, AP2B1, AP2M1, AP2S1, AP3B1, APBB1IP, API5, APOE, APRT, AQR, ARAP1, ARCN1, ARF1, ARF3, ARF4, ARF5, ARFGEF2, ARFIP1, ARGLU1, ARHGEF1,
ARHGEF2, ARID1A, ARL2, ARPC1A, ARPC2, ARPC3, ARPC4, ARPC5, ASNS, ASS1, ATAD3A, ATAD3B, ATM, ATP5F1A, ATP5F1B, ATP5F1C, ATP5ME, ATP5PO, ATR, ATRX, ATXN2L, AURKA, AURKB, BABAM1, BAZ1A,
BCAS2, BCL7C, BCLAF1, BDH2, BID, BLM, BLVRB, BMI1, BOLA2, BRD2, BRD4, BRD7, BRD8, BRIX1, BTAF1, BTF3L4, BUB1, BUB1B, BUB3, BYSL, BZW1, BZW2, C11orf68, C1orf35, CACYBP,
CAD, CALR, CAMK2D, CAND1, CANX, CAPG, CAPN1, CAPNS1, CAPRIN1, CAPZA1, CAPZB, CARD10, CASC3, CBL, CBLB, CBR1, CBX3, CCAR1, CCDC174, CCDC9, CCM2L, CCNB1, CCNT1, CCT2, CCT3,
CCT4, CCT5, CCT6A, CCT7, CCT8, CD2AP, CD59, CDC16, CDC20, CDC23, CDC27, CDC40, CDC5L, CDC73, CDK1, CDK12, CDK2, CDK3, CDK9, CDKN2AIP, CFL1, CFL2, CHCHD3, CHD1L, CHD3,
CHD4, CHD7, CHD8, CHEK1, CHERP, CHMP2A, CHMP4B, CHTOP, CIRBP, CKAP5, CLASP1, CLASRP, CLIC1, CLINT1, CLNS1A, CLP1, CLTA, CLTC, CLU, CNBP, CNOT1, CNOT10, CNOT11, CNOT12, CNOT2,
CNOT3, CNOT4, CNOT6, CNOT6L, CNOT7, CNOT8, CNOT9, COASY, COPA, COPB1, COPB2, COPG1, COPG2, COPS3, COPS5, COPS6, CORO1B, CORO1C, CPNE3, CPSF1, CPSF2, CPSF3, CPSF4, CPSF6, CPSF7,
CRKL, CRNKL1, CSE1L, CSK, CSNK1A1, CSNK2B, CSTF3, CTNNA1, CTNND1, CTSD, CTSH, CTTN, CUL1, CUL3, CWC15, CWC22, CYCS, DAPK3, DARS1, DAZAP1, DBN1, DCP1A, DCTN1, DCTN2, DDB1,
DDOST, DDX1, DDX17, DDX18, DDX19A, DDX19B, DDX21, DDX23, DDX39A, DDX39B, DDX3X, DDX41, DDX42, DDX46, DDX47, DDX5, DDX50, DDX6, DECR1, DENR, DEPDC7, DGCR8, DHX15, DHX16, DHX30,
DHX36, DHX8, DHX9, DIAPH1, DIAPH3, DICER1, DIDO1, DIMT1, DLD, DLST, DLX4, DMAC2L, DMAP1, DNAJA1, DNAJA2, DNAJC13, DNAJC7, DNM1L, DNM2, DNMT1, DOCK1, DOCK2, DOCK4, DOCK5, DOCK8,
DPF2, DRG1, DROSHA, DSP, DST, DTYMK, DUT, DYNC1H1, DYNC1LI1, DYNC1LI2, DYNLL1, EBNA1BP2, ECT2, EDC4, EED, EEF1A1, EEF1B2, EEF1D, EEF1E1, EEF1G, EEF2, EEF2K, EEFSEC, EFTUD2, EGFR,
EHD1, EHD4, EHMT1, EIF2B4, EIF2D, EIF2S1, EIF2S2, EIF2S3, EIF3A, EIF3B, EIF3C, EIF3D, EIF3E, EIF3G, EIF3H, EIF3I, EIF3K, EIF3L, EIF4A1, EIF4A2, EIF4B, EIF4E, EIF4G1, EIF4G2, EIF4H,
EIF5B, ELAVL1, ELF2, ELP1, EMD, ENAH, ENO1, EPB41L3, EPN1, EPPK1, EPRS1, EPS15, EPS15L1, EPS8L2, ERAL1, ERCC1, ERCC6L, ERH, ERLIN1, ESD, ESYT1, ETF1, ETV6, EWSR1, EXOC1,
EXOC2, EXOC3, EXOC4, EXOC5, EXOC7, EXOSC10, EXOSC2, EXOSC6, FAF1, FANCD2, FANCI, FARSB, FASN, FBL, FBXL13, FBXO6, FEN1, FERMT1, FERMT3, FHOD1, FIP1L1, FKBP4, FLG2, FLII, FLNA,
FLNB, FLNC, FLOT1, FMR1, FN1, FSCN1, FUBP1, FUBP3, FUS, FXR2, FYTTD1, G3BP1, G3BP2, GADD45GIP1, GALK1, GANAB, GAPDH, GART, GATAD2A, GATAD2B, GCN1, GEMIN2, GEMIN4, GEMIN6, GFER,
GLRX3, GMFB, GMPS, GNA14, GNAI3, GNAS, GNB1L, GNB3, GNL3, GOLGA7, GOLGB1, GOT2, GP1BB, GPI, GPS2, GRB2, GRK5, GRWD1, GSDME, GSN, GSPT1, GSTK1, GSTM1, GSTM3, GSTP1,
GTF2B, GTF2I, GTF3C1, GTF3C2, GTF3C3, GTF3C4, GTF3C5, GTPBP1, GTPBP4, GULP1, H1-0, H1-10, H1-2, H1-4, H1-5, H2AC1, H2AC19, H2AC7, H2BC13, H2BC7, H2BC9, H3-4, H3C2, H4C6, HADHA,
HADHB, HAUS1, HAUS7, HBA2, HBB, HBE1, HBG1, HBG2, HBS1L, HBZ, HDAC1, HDAC2, HDAC5, HDLBP, HEATR1, HELLS, HIC2, HIKESHI, HIP1, HIP1R, HIRA, HK2, HLTF, HMGA1, HMGB1,
HMGB2, HNRNPA0, HNRNPA1, HNRNPA2B1, HNRNPA3, HNRNPAB, HNRNPC, HNRNPCL1, HNRNPD, HNRNPDL, HNRNPF, HNRNPH1, HNRNPH2, HNRNPH3, HNRNPK, HNRNPL, HNRNPM, HNRNPR, HNRNPU, HP1BP3, HSD17B10, HSP90AA1, HSP90AB1, HSP90B1, HSPA12A,
HSPA1B, HSPA1L, HSPA5, HSPA6, HSPA8, HSPA9, HSPB1, HSPD1, HSPE1, HTATSF1, HTRA1, HUWE1, IARS1, IGF2BP1, IGF2BP2, IGF2BP3, IGF2R, IGHG1, IK, ILF2, ILF3, ILK, IMMT, IMPDH2, INPPL1,
INTS1, INTS12, INTS13, INTS3, INTS6, INTS8, IPO11, IPO5, IPO7, IPO9, IQGAP1, IST1, ITGA4, ITGA5, ITGB1, ITPK1, ITPR3, ITSN2, JAK1, KANSL1, KDM1A, KHDRBS1, KHSRP, KIDINS220, KIF11,
KIF1C, KIF21A, KIF27, KIF2C, KIF4A, KIFBP, KMT2D, KNL1, KPNA1, KPNA2, KPNB1, KRR1, KRT1, KRT10, KRT14, KRT16, KRT17, KRT18, KRT19, KRT2, KRT5, KRT6A, KRT6B, KRT7, KRT71,
KRT75, KRT8, KRT9, KTI12, LARP1, LARS1, LAS1L, LBR, LDHA, LDHB, LDLRAP1, LENG9, LGALS1, LIMA1, LIMS1, LIN28B, LMNA, LMNB1, LMO7, LONP1, LRPPRC, LRRC1, LRRC40, LRRC47, LRRC59,
LRRFIP2, LRWD1, LSM3, LUC7L, LUC7L2, LUC7L3, LUZP1, LYAR, LYPLA1, MACF1, MACROD1, MACROH2A1, MAD1L1, MAGED2, MAGEE2, MAGOH, MAGOHB, MAP1B, MAP2K2, MAP2K3, MAP2K4, MAP2K7, MAP4, MAP7, MAPK1,
MARK2, MARS1, MATR3, MBD3, MBNL1, MCF2L, MCM2, MCM3, MCM5, MCM6, MCM7, MDH2, MDN1, MDP1, MED12, MED12L, MED16, MED4, MELK, MEMO1, METAP2, METTL13, MIEN1, MIF, MLH1,
MLKL, MOB2, MORF4L1, MORF4L2, MOV10, MPP2, MPRIP, MRE11, MRPL19, MRPL22, MRPL23, MRPS15, MRPS16, MRPS22, MRPS23, MRPS27, MRPS5, MRTO4, MSH2, MSH6, MSN, MTA2, MTA3, MTHFD1, MTIF3,
MTRES1, MTREX, MVP, MYBBP1A, MYH10, MYH14, MYH9, MYL12A, MYL4, MYL6, MYO15B, MYO18A, MYO1A, MYO1B, MYO1C, MYO3B, MYO6, NAA15, NAA38, NACA, NACA4P, NACC1, NAPA, NAT10, NBN,
NCAPD2, NCAPG, NCAPH, NCBP1, NCBP2, NCOR1, NCOR2, NDC80, NDUFA2, NDUFB4, NDUFB8, NDUFS1, NDUFS3, NELFB, NELFCD, NEXN, NF1, NFIC, NFKB2, NIBAN2, NIPBL, NME1, NOLC1, NONO, NOP2,
NOP56, NPLOC4, NPM1, NQO1, NR2C2, NR2F2, NR2F6, NR5A1, NRDC, NRG1, NSF, NSUN2, NSUN5, NT5C, NTPCR, NUCLEOLIN, NUDC, NUDT21, NUF2, NUP107, NUP153, NUP155, NUP188, NUP205, NUP210,
NUP214, NUP37, NUP62, NUP93, NXF1, OLA1, ORC2, ORC3, OTUB1, OXR1, OXSR1, P4HB, PA2G4, PABPC1, PABPC3, PABPC4, PABPN1, PAFAH1B3, PAICS, PAK1, PAK1IP1, PAK4, PAN2, PAN3, PARN,
PARP1, PARP4, PARVA, PARVB, PAWR, PAXIP1, PAXX, PBRM1, PCBP1, PCBP2, PCF11, PCM1, PCMT1, PCNT, PDCD10, PDCD6, PDCD6IP, PDHA1, PDIA3, PDIA4, PDIA6, PDLIM5, PDLIM7, PELO, PELP1,
PES1, PFDN2, PFKFB3, PFKM, PFKP, PFN1, PGAM5, PGK1, PHB1, PHB2, PHF5A, PHGDH, PI4KA, PICALM, PIK3R2, PIK3R4, PIN1, PKM, PKN2, PKP3, PLEC, PLIN3, PLK1, PLRG1, PLS3,
PMVK, PNN, PNP, POGZ, POLD1, POLDIP3, POLE, POLR1A, POLR1C, POLR2A, POLR2E, POLR3D, POLR3E, POTEJ, PPA1, PPFIA1, PPIA, PPIB, PPID, PPIE, PPIG, PPIH, PPIL1, PPM1B, PPM1D,
PPP1CA, PPP1CB, PPP1CC, PPP1R12A, PPP1R9B, PPP2R1A, PPP2R1B, PPP3CA, PPP6R3, PPT1, PRCC, PRDX1, PRDX2, PRDX3, PRDX6, PRKAG1, PRKDC, PRMT1, PRMT5, PRP4K, PRPF19, PRPF3, PRPF40A, PRPF6, PRPF8,
PRRC2C, PSIP1, PSMA1, PSMA3, PSMA4, PSMA5, PSMA6, PSMA7, PSMB1, PSMB2, PSMB6, PSMC1, PSMC2, PSMC3, PSMC4, PSMC5, PSMC6, PSMD1, PSMD11, PSMD12, PSMD13, PSMD2, PSMD3, PSMD9, PSME3,
PSTPIP2, PTBP1, PTBP2, PTBP3, PTCD3, PTGES3, PTPN11, PTPN23, PUF60, PUM1, PUM2, PURA, PWP1, PYCR1, PYM1, QARS, QKI, RAB10, RAB35, RAB5C, RABGGTB, RAC1, RAC2, RACGAP1, RACK1,
RAD18, RAD21, RAD23B, RAD50, RAE1, RAI14, RALY, RAN, RANBP1, RANBP2, RANGAP1, RAP1B, RAP2B, RARS1, RAVER1, RBBP4, RBBP5, RBBP6, RBBP7, RBM10, RBM14, RBM15, RBM17, RBM22, RBM3,
RBM39, RBM4, RBM45, RBM7, RBM8A, RBMX, RCC1, RCC2, RCN1, RCOR1, REST, RFC2, RFC3, RFC4, RFC5, RFX1, RFX5, RHOT2, RIF1, RING1, RIOK1, RNF130, RNF17, RNF2, RNF32-DT,
RNPS1, ROCK2, RPA1, RPL10, RPL10A, RPL11, RPL12, RPL13, RPL13A, RPL14, RPL15, RPL17, RPL18, RPL18A, RPL19, RPL21, RPL22, RPL23, RPL23A, RPL24, RPL26, RPL26L1, RPL27, RPL27A, RPL28,
RPL29, RPL3, RPL30, RPL31, RPL32, RPL35, RPL35A, RPL36, RPL37A, RPL38, RPL4, RPL5, RPL6, RPL7, RPL7A, RPL8, RPLP0, RPLP2, RPS10, RPS11, RPS13, RPS14, RPS15, RPS15A, RPS16,
RPS18, RPS19, RPS2, RPS20, RPS21, RPS23, RPS24, RPS25, RPS26, RPS27, RPS28, RPS3, RPS3A, RPS4X, RPS5, RPS6, RPS6KA4, RPS6KB2, RPS7, RPS8, RPS9, RPSA, RSL1D1, RTCB, RUVBL1,
RUVBL2, RXRB, S100A6, S100A7, S100A8, S100A9, SAFB2, SAP18, SAR1B, SARS1, SART1, SART3, SCAF1, SCAF8, SCAP, SCIN, SCRIB, SCYL2, SDCBP, SDHA, SDHB, SEC23A, SEC23B, SEC24C, SEC31A,
SEC31B, SEC61B, SEH1L, SENP3, SEPTIN7, SEPTIN9, SERBP1, SERPINH1, SETX, SF1, SF3A1, SF3A2, SF3A3, SF3B1, SF3B2, SF3B3, SF3B4, SFI1, SFPQ, SHC1, SHMT2, SHOC2, SHROOM3, SIN3A, SLC25A3,
SLC25A4, SLC25A5, SLC2A1, SLIRP, SMAD4, SMARCA2, SMARCA4, SMARCA5, SMARCAD1, SMARCB1, SMARCC1, SMARCC2, SMARCD1, SMARCE1, SMC1A, SMC2, SMC3, SMC4, SMCHD1, SMG1, SMG5, SMG6, SMG7, SMG8, SMG9,
SMN2, SMU1, SNAPC4, SNCA, SND1, SNRNP200, SNRNP40, SNRNP70, SNRPA, SNRPA1, SNRPB, SNRPB2, SNRPC, SNRPD1, SNRPD2, SNRPD3, SNRPE, SNRPF, SNU13, SNUPN, SNW1, SNX12, SNX2, SNX3, SON,
SOS1, SPECC1, SPECC1L, SPEN, SPIN1, SPIN2A, SPTAN1, SPTBN1, SQSTM1, SREK1, SRM, SRP14, SRP19, SRP54, SRP68, SRP72, SRP9, SRPK1, SRPK2, SRPK3, SRRM1, SRRM2, SRSF1, SRSF10, SRSF11,
SRSF12, SRSF2, SRSF3, SRSF4, SRSF5, SRSF6, SRSF7, SRSF8, SRSF9, SSBP1, SSRP1, SSUH2, STAB1, STAG1, STAG2, STAT3, STAT5B, STAU1, STK24, STK38, STK38L, STMN1, STOM, STON2, STRAP,
SUB1, SUGT1, SULT1A2, SUMO1, SUMO2, SUMO3, SUPT16H, SUPV3L1, SUZ12, SVIL, SYK, SYMPK, SYNCRIP, SYNE1, SYNPO, TAF12, TAF15, TAF5L, TAF9, TAGLN2, TANC2, TAOK1, TAOK2, TARDBP, TARS1,
TBC1D15, TBL1XR1, TBL2, TCEA2, TCERG1, TCP1, TEX10, TFAM, TFRC, THAP1, THOC1, THOC2, THRAP3, TIA1, TIAL1, TJP2, TKT, TLN1, TLN2, TMOD3, TMPO, TNFAIP2, TNPO1, TOMM34, TOP1,
TOP2A, TOX4, TPM1, TPM2, TPR, TPX2, TRA2A, TRA2B, TRAP1, TRIM21, TRIM28, TRIP12, TRIP13, TRMT1L, TRRAP, TRUB1, TSG101, TSLIG1, TSN, TTC9C, TTI1, TTK, TTLL12, TUBA1B, TUBA1C,
TUBA3E, TUBA4A, TUBB, TUBB1, TUBB3, TUBB4B, TUBB6, TUBG1, TUBGCP2, TUBGCP3, TUBGCP4, TUFM, TWF1, TXN, U2AF1, U2AF2, U2SURP, UACA, UBA1, UBA5, UBA52, UBAP2L, UBB, UBC, UBE2M,
UBE2N, UBE2NL, UBE2Q1, UBE2S, UBL4A, UBL5, UBN1, UBR4, UCHL5, UCK2, UFM1, UGDH, UMPS, UNC45A, UPF1, UPF2, UPF3A, UPF3B, USO1, USP10, USP24, USP39, USP48, UTP18, VAMP8,
VAPA, VARS1, VASP, VAV2, VAV3, VCAM1, VCL, VCP, VDAC1, VDAC2, VIM, VPS33A, VPS33B, VPS36, VPS51, VRK1, VTA1, WAPL, WDR1, WDR18, WDR33, WDR36, WDR5, WDR77, WIPF2,
WIZ, WRNIP1, WWOX, XAB2, XPO1, XPO5, XPO6, XRCC5, XRCC6, XRN1, XRN2, YARS1, YBX1, YBX3, YEATS4, YES1, YLPM1, YTHDC1, YTHDC2, YTHDF2, YWHAB, YWHAE, YWHAG, YWHAQ, YWHAZ,
YY1, ZBTB7C, ZC3H11A, ZC3H13, ZC3H14, ZC3HC1, ZNF326, ZNF638, ZYX
